Organism: Gallus gallus
Source: Gene Ontology annotations
Aspect: biological process
Evidence codes: IEA electronic annotation

Genes annotated directly: involved in, IEA (4):
- SMPD1 (sphingomyelin phosphodiesterase 1)
- CH25H (cholesterol 25-hydroxylase)
- SETD2 (SET domain containing 2)
- IKBKE (inhibitor of nuclear factor kappa B kinase subunit epsilon)

Further genes annotated to more specific terms (21):
A0A8V0Y5K4 A0A8V0Y5L9 A0A8V0YIF6 A0A8V0YIQ0 A0A8V0ZER3 IFNA3 IFNAR1 IFNKL1 IFNW1 JAK1 LOC100858177 LOC121106526 LOC768614 LOC776018 MYD88 OASL SIN3A STAT1 STAT2 STAT4 TYK2

GO term: response to type I interferon
Any process that results in a change in state or activity of a cell or an organism (in terms of movement, secretion, enzyme production, gene expression, etc.) as a result of a type I interferon stimulus. Type I interferons include the interferon-alpha, beta, delta, episilon, zeta, kappa, tau, and omega gene families.
Identifier: GO:0034340
Synonyms: response to type I IFN
Parent terms: is a response to cytokine; part of innate immune response
Child terms with annotated genes: cellular response to type I interferon (21)
